Wnt signaling pathway
Drosophila melanogaster, Gene Ontology annotations

The series of molecular signals initiated by binding of a Wnt protein to a frizzled family receptor on the surface of a target cell and ending with a change in cell state.

Identifier: GO:0016055
Synonyms: frizzled signaling pathway; frizzled signalling pathway; Wg signaling pathway; Wg signalling pathway; Wingless signaling pathway; Wingless signalling pathway
Parent terms: is a cell surface receptor signaling pathway
Child terms with annotated genes: non-canonical Wnt signaling pathway (8); canonical Wnt signaling pathway (21)
Aspect: biological process
Evidence codes: IDA direct assay; IEA electronic annotation; IMP mutant phenotype; IPI physical interaction; ISS sequence or structural similarity; NAS non-traceable author statement

Genes annotated directly (9):
- fz2 (frizzled 2): involved in, IDA PMID:8717036
- osa (osa): involved in, IMP PMID:9271118
- por (porcupine): involved in, ISS
- sfl (sulfateless): involved in, IMP PMID:10421372
- tsh (teashirt): involved in, IMP PMID:9707400; IPI with arm PMID:9707400
- Wnt10 (Wnt oncogene analog 10): involved in, IEA; ISS
- Wnt4 (Wnt oncogene analog 4): involved in, NAS PMID:7867502; IEA; ISS; ISS PMID:7867502
- Wnt5 (Wnt oncogene analog 5): involved in, IEA; ISS
- Wnt6 (Wnt oncogene analog 6): involved in, IEA; ISS

Genes annotated directly: involved in, IEA (11):
Apc, Apc2, arr, dsh, nkd, pan, Rnf146, wg, wls, Wnt2, wntD

Shown not to apply (2):
- kermit (kermit): involved in, IMP PMID:20574526
- shf (shifted): involved in, IMP PMID:15691765; IMP PMID:15691766

Further genes annotated to more specific terms (12):
arm, Chi, drl, Drl-2, fz, fz3, fz4, Galphao, lgs, pygo, Ssdp, Vang
